Disease: progressive myoclonus epilepsy
Species: Homo sapiens
Database: Alliance of Genome Resources disease annotations
Description: A variable age at onset electroclinical syndrome characterized by a relentlessly progressive disease course until death.
Identifier: DOID:891
Synonyms: atypical inclusion body disease; atypical inclusion-body diseases; Biotin-Responsive Encephalopathies; Biotin Responsive Encephalopathy; Familial Progressive Myoclonic Epilepsy; May White syndrome
Parent terms: is a variable age at onset electroclinical syndrome; is a Myoclonic Epilepsies
Child terms with annotated genes: dentatorubral-pallidoluysian atrophy (2); sensory ataxic neuropathy, dysarthria, and ophthalmoparesis (1); progressive myoclonus epilepsy 4 (1); progressive myoclonus epilepsy 10 (1); progressive myoclonus epilepsy 3 (2); progressive myoclonus epilepsy 7 (1); progressive myoclonus epilepsy 6 (1); progressive myoclonus epilepsy 9 (1); progressive myoclonus epilepsy 8 (1); spinal muscular atrophy with progressive myoclonic epilepsy (1); MERRF Syndrome (1); Lafora disease (4); Unverricht-Lundborg syndrome (2)
Evidence codes: IAGP association of genotype and phenotype; IEA electronic annotation; IEP expression pattern

Associated genes (6):
- EPM2A (EPM2A glucan phosphatase, laforin): implicated, IAGP PMID:9771710
- GOSR2 (golgi SNAP receptor complex member 2): implicated via orthology, IEA based on Membrin (Dme)
- OPTN (optineurin): marker, IEP PMID:22318854
- SCARB2 (scavenger receptor class B member 2): implicated via orthology, IEA based on Scarb2 (Mmu)
- SEMA6B (semaphorin 6B): implicated, IAGP
- SLC7A6OS (solute carrier family 7 member 6 opposite strand): implicated, IAGP

Further genes annotated to more specific terms (16):
ASAH1 GPATCH1 KCTD7 ATN1 PRDM8 KCNC1 NHLRC1 RERE TRMU CSTB CERS1 GYS2 GYS1 PRICKLE1 LMNB2 POLG
